AXIN2 (Homo sapiens): relations recorded in MSigDB transcription factor motif sets

AXIN2 has its expression controlled by AHR; E2F1; FOXF2; FOXO1; FOXO4; HNF1A; JUN; LEF1 [PMID 11809808, 11809809, 11940574, 17923689, 19571879]; MYOD1; NF1; PBX1; SP1; TCF3; ZEB1.